iModulon: Magnesium iModulon
Species: Escherichia coli K-12 MG1655
Database: iModulonDB, dataset precise1k
Regulator: PhoP
Function: Magnesium sensing and transport; magnesium-limitation response
Category: Uncharacterized
Overlap with the known regulon: precision 38%, recall 40%
Method: independent component analysis of an RNA expression compendium
Expression variance explained: 0.13%

Member genes:
- pdhR (b0113): DNA-binding transcriptional dual regulator PdhR [Transcription]
- ecpB (b0292): putative fimbrial chaperone EcpB [Cell wall/membrane/envelope biogenesis]
- ecpA (b0293): common pilus major subunit [Function unknown]
- ecpR (b0294): DNA-binding transcriptional dual regulator MatA [Transcription]
- borD (b0557): DLP12 prophage; prophage lipoprotein BorD [Function unknown]
- ompT (b0565): outer membrane protease VII (outer membrane protein 3b) [Cell wall/membrane/envelope biogenesis]
- ybjG (b0841): undecaprenyl pyrophosphate phosphatase [Lipid transport and metabolism]
- ybjX (b0877): DUF535 domain-containing protein YbjX [Function unknown]
- phoP (b1130): DNA-binding transcriptional dual regulator PhoP [Transcription]
- iraM (b1160): anti-adaptor protein IraM, inhibitor of sigma(S) proteolysis [Transcription]
- ydeT (b1505): fimbrial usher domain-containing protein YdeT [Cell motility]
- rstA (b1608): DNA-binding transcriptional regulator RstA [Transcription]
- rstB (b1609): sensory histidine kinase RstB [Signal transduction mechanisms]
- slyB (b1641): outer membrane lipoprotein SlyB [Cell wall/membrane/envelope biogenesis]
- yoaE (b1816): putative inner membrane protein [Inorganic ion transport and metabolism]
- yebO (b1825): uncharacterized protein YebO [Function unknown]
- mgrB (b1826): PhoQ kinase inhibitor [Function unknown]
- pmrD (b2259): signal transduction protein PmrD [Function unknown]
- mgtA (b4242): Mg(2(+)) importing P-type ATPase [Inorganic ion transport and metabolism]
- opgB (b4359): phosphoglycerol transferase I [Cell wall/membrane/envelope biogenesis]
- yoaL (b4751): protein YoaL
